# response to radiation

Organism: Arabidopsis thaliana
Source: Gene Ontology annotations
Aspect: biological process
Further genes annotated only to more specific terms: 859
Evidence codes: IBA biological aspect of ancestor; IEP expression pattern; NAS non-traceable author statement

Any process that results in a change in state or activity of a cell or an organism (in terms of movement, secretion, enzyme production, gene expression, etc.) as a result of an electromagnetic radiation stimulus. Electromagnetic radiation is a propagating wave in space with electric and magnetic components. These components oscillate at right angles to each other and to the direction of propagation.

Genes annotated directly (3):
- POLH (Y-family DNA polymerase H): involved in, IBA
- RAD51 (RAS associated with diabetes protein 51): acts upstream of or within, NAS PMID:9520262
- UVH1 (Restriction endonuclease, type II-like superfamily protein): acts upstream of or within, IEP PMID:15133154

Identifier: GO:0009314
Synonyms: response to electromagnetic radiation stimulus; response to radiation stimulus
Parent terms: is a response to abiotic stimulus
Child terms with annotated genes: response to light stimulus (834); response to ionizing radiation (32); cellular response to radiation (142)
